Organism: Homo sapiens
Source: miEAA, miRTarBase mature

microRNAs (6):
hsa-miR-25-3p, hsa-miR-128-3p, hsa-miR-26b-5p, hsa-miR-181a-5p, hsa-miR-1229-3p, hsa-miR-30e-5p

microRNA set: TUSC3
